GO term: nucleobase-containing compound transport
Species: Aspergillus nidulans FGSC A4
Database: Gene Ontology annotations
Description: The directed movement of nucleobases, nucleosides, nucleotides and nucleic acids, into, out of or within a cell, or between cells, by means of some agent such as a transporter or pore.
Identifier: GO:0015931
Parent terms: is a nitrogen compound transport
Child terms with annotated genes: nucleotide transport (18); nucleotide-sugar transmembrane transport (6); nucleoside transport (2); coenzyme A transport (2); fatty-acyl-CoA transport (3); nucleic acid transport (43)
Aspect: biological process
Evidence codes: IEA electronic annotation

Genes annotated directly (1):
- ANIA_10604 (uncharacterized protein): involved in, IEA

Further genes annotated to more specific terms (72):
ANIA_00346, ANIA_07013, spt6, ANIA_10112, ANIA_08280, ANIA_05269, ANIA_02173, ANIA_04387, ANIA_04064, snf7, ANIA_09398, ANIA_06738, nic96, ANIA_03012, amcA, ANIA_03864, ANIA_01326, ANIA_05482, ANIA_02053, ANIA_01190, ANIA_06142, ANIA_10676, ANIA_04209, ANIA_02238, sonA,
ANIA_02086, ANIA_05493, ANIA_07304, ANIA_05801, ANIA_10823, ANIA_05717, ANIA_06175, ANIA_06507, ANIA_04499, ANIA_01245, ANIA_00559, ANIA_06920, ANIA_01157, ANIA_10303, ANIA_03651, ANIA_01238, pxa1, ANIA_02731, ANIA_06651, ANIA_09109, iws1, ANIA_09509, ANIA_02226, gmt2, ANIA_07726,
sub2, ANIA_04836, ANIA_05499, ANIA_06898, ANIA_05627, dbp5, ANIA_07106, ANIA_01531, los1, ANIA_00257, ANIA_02737, hut1, hulA, ANIA_04862, pmp47, ANIA_03948, ANIA_06143, ANIA_04293, ANIA_01950, ANIA_05132, ANIA_06591, gmt1
